Compound: BRD 4354
Species: Homo sapiens
Database: Probes & Drugs

Targets (23):
- ALDH1A1 (aldehyde dehydrogenase 1 family member A1): biochemical pActivity 5.75
- ALOX12 (arachidonate 12-lipoxygenase, 12S type): biochemical pActivity 4.85
- CAWG_05553: cellular pActivity 5.41
- DNAB: biochemical pActivity 4.8
- FBXO3 (F-box protein 3): biochemical pActivity 4.8
- FFP: biochemical pActivity 4.4
- FTL (ferritin light chain): biochemical pActivity 4.6
- HDAC1 (histone deacetylase 1): biochemical pActivity 4.39
- HDAC2 (histone deacetylase 2): biochemical pActivity 4.17
- HDAC3 (histone deacetylase 3): biochemical pActivity 4.19
- HDAC4 (histone deacetylase 4): biochemical pActivity 4.86
- HDAC5 (histone deacetylase 5): biochemical pActivity 6.07
- HDAC7 (histone deacetylase 7): biochemical pActivity 5.07
- HDAC8 (histone deacetylase 8): biochemical pActivity 5.41
- HDAC9 (histone deacetylase 9): biochemical pActivity 5.73
- HTT (huntingtin): biochemical pActivity 5.4
- KDM4E (lysine demethylase 4E): biochemical pActivity 4.5
- L3MBTL1 (L3MBTL histone methyl-lysine binding protein 1): biochemical pActivity 4.45
- MAPT (microtubule associated protein tau): biochemical pActivity 4.7
- RAD51 (RAD51 recombinase): biochemical pActivity 5.75
- RORC (RAR related orphan receptor C): biochemical pActivity 5.42
- TGR: biochemical pActivity 6.2
- TIMM10 (translocase of inner mitochondrial membrane 10): biochemical pActivity 4.75
